CEBPG (CCAAT enhancer binding protein gamma)
Homo sapiens, ChEA3 tissue library, all tissues

Content: genes co-expressed with the factor in samples of this tissue

Co-expressed genes (300):
GARS1, UBA2, XPOT, TRIB3, ASNS, AARS1, TOMM20, HSPA9, YARS1, ATF4, LSM14A, PTPN11, DDX21, SARS1, SERBP1, CANX, EIF3A, ETF1, PANK3, SHMT2, SSRP1, SMC1A, YBX1, SLC3A2, SLC1A5,
TCEA1, CNOT1, HMGN1, ZNF664, TMEFF1, SLC7A1, SAFB, NUP205, TM9SF3, UBQLN1, LRPPRC, SESN2, IARS1, AGR2, HNRNPU, KIF5B, NFE2L1, DHX9, CCDC47, SRSF1, TARS1, EIF5, NARS1, DAZ1, FAM168B,
OVOL2, EPRS1, MTHFD2, LMNB1, NONO, RAD23B, EIF4H, AP2B1, PRKDC, PPP1CC, AKR7A3, VDAC1, RPL4, YES1, AKIRIN1, RER1, LRRC59, KLHL15, EEF2, ZNF711, HNRNPH3, IPO7, HNRNPK, KPNB1, ZFYVE9,
MARS1, FUBP3, HNRNPUL1, WDR5, EIF3B, AAGAB, AFG3L2, FBXW11, LMNB2, ZNF146, SUPT5H, TFF2, PEG10, PCK2, HNRNPC, UBE2E1, RAB10, TOPBP1, CAPRIN1, G3BP2, YME1L1, LIG3, MLEC, RNF40, ILF3,
PPP2CA, IARS2, LONP1, NUP153, KCNK5, PTP4A1, CDC25A, HNRNPL, CDK16, TAF15, PPM1G, PDIA4, ARF1, RPRD1A, KDELR2, IRS4, PROSER1, MCM4, XPO7, PARP1, CHAC1, UQCRFS1, AFF4, RACGAP1, KDM5C,
VCP, HDGF, GSR, STRN4, NEMP1, KHSRP, SENP3, NUDT21, MAFG, CKAP5, DDB1, CRKL, APP, RHEB, GOT2, PREP, WDR45B, NAA50, UBFD1, CD2AP, KDM1A, C1QBP, TASOR2, EXO1, MKI67,
ARL5B, STARD7, HOXB9, PSAT1, HNRNPA3, TRAP1, SEC61A1, MASTL, GNL1, PRC1, EIF4G2, PCDHGB6, PHGDH, SMG5, RRP1B, RBCK1, HNRNPM, TMPO, SRPK1, HSPA5, CSDE1, PDIA3, WIPI1, RP6-24A23.6, SMG8,
CSNK2A1, GPT2, HNRNPAB, FEM1B, RAB6A, GTF3C1, SYNCRIP, RABEP1, FANCI, HSPA13, TMED2, OSBP, SMARCC1, ALKBH5, MAPK6, PTGES3, AZIN1, CHTOP, KARS1, HUWE1, HTATSF1, ZBTB33, SLC25A3, PTBP1, PRPF8,
BTBD1, ATAD2, HIRA, CSNK1G3, ICMT, NDC1, RBM12, MKNK2, HYOU1, CCT7, FMC1-LUC7L2, FKBP4, WDR3, SEPHS2, GCN1, RP11-73M18.2, SQLE, IPO5, DNAJB11, BAIAP2L1, CMTM4, SMC4, MRFAP1, MYBBP1A, PABPC1,
TNPO1, CCAR2, NIPA2, NSD2, RLIM, RNPS1, PES1, ARHGAP11A, GHITM, COCH, MFN2, EIF4A1, HEATR1, RCC2, ZNF768, ARHGAP35, CCT3, ATXN2L, SRSF9, MDC1, DHFR, NCAPG2, SLC30A9, ARCN1, GFPT1,
NUCKS1, PPP5C, U2AF2, URB2, EXOC5, DEK, MRPL12, NCAPD2, SLC6A9, PMAIP1, STK24, CCT6A, SP1, RAC3, KLC1, PTPRH, NGRN, RUMY4, VEGFA, PHKA1, PYCR1, DBN1, HNRNPF, EIF4G1, HNRNPA2B1,
ZNF598, MCM2, PHB2, AFDN, CLTC, RBM17, GART, DYNC1H1, E2F1, LARS1, CCNA2, GTPBP2, C22orf23, NOLC1, TPR, CHD4, BRD2, GLYR1, LARP1, FBL, ATP5F1B, ALDH18A1, EIF4B, YWHAG, YWHAQ
